Organism: Homo sapiens
Source: Harmonizome dataset GO Cellular Component Annotations 2025
Set type: cellular component
Association: gene-cellular component associations from curated gene annotations
Measurement: association by literature curation

Genes (8):
PRR5L PRR5 MTOR MLST8 TTI1 SESN2 MAPKAP1 RICTOR

Gene list: TORC2 complex
A protein complex that contains at least TOR (target of rapamycin) and Rictor (rapamycin-insensitive companion of TOR), or orthologs of, in complex with other signaling components. Mediates the phosphorylation and activation of PKB (also called AKT). In Saccharomyces, the complex contains Avo1p, Avo2p, Tsc11p, Lst8p, Bit61p, Slm1p, Slm2p, and Tor2p. (Gene Ontology, GO_0031932)
Link: http://amigo.geneontology.org/amigo/term/GO:0031932
